Organism: Homo sapiens
Source: miEAA, miRTarBase mature

microRNAs (8):
hsa-miR-1976, hsa-miR-296-3p, hsa-miR-3606-3p, hsa-miR-378a-5p, hsa-miR-513a-3p, hsa-miR-513c-3p, hsa-miR-6790-3p, hsa-miR-6821-3p

microRNA set: NXPE1
